# TIM22 mitochondrial import inner membrane insertion complex (GO:0042721)

Organism: Mus musculus
Source: miEAA, GO Annotations indirect mature

microRNAs (1):
- mmu-miR-124-3p
